SW1116
Homo sapiens, Harmonizome dataset DepMap CRISPR Gene Dependency

Link: https://depmap.org/portal/cell_line/ACH-000489
Set type: cell line
Association: gene-cell line associations by sensitivity of cell line to gene knockdown
Measurement: relative cell proliferation

Genes (420):
FXYD5, MAPK7, CTDSP1, JUP, PTPRE, SBF2, VTA1, SACK1H, CARD19, CTNNBIP1, D2HGDH, PDLIM7, MAP3K2, NCSTN, LPA, CDH1, CSPG4, VAC14, AGTPBP1, NIBAN2, MAP2K5, RESP18, KRT18, CDK8, DYNC2I2,
EEF1D, PCBD1, SPAG7, RASSF7, CTNND1, ZCCHC7, RAB8A, JMJD1C, PIP5KL1, SCRN1, C22orf15, RAPGEFL1, SIRT6, ADAMTS2, PSENEN, PSEN1, COL1A1, GLIS2, EEIG1, OR13C5, HNF1A, ARHGEF35, TNRC18, MICALL2, GJB2,
PRMT2IP, AMER1, ZNF70, FIG4, GABRG3, DIRAS2, LSM1, NR2F2, TRAF7, CASZ1, CHCHD10, CYP11B2, GAB1, CHMP1A, MLEC, USB1, KIF7, TSSC4, CTSD, PCDHA6, ITPR3, FAM110A, TSC1, WASF2, GRID2IP,
PLEC, VASP, BAG5, SPPL3, TTC31, CFC1, ZNF600, SPTLC2, IQGAP1, PRR23B, REG4, ANO1, MGMT, TMEM201, WDR44, HSBP1, THRA, PLEKHJ1, VPREB3, ASB18, DNAJC7, ABRAXAS2, TCF7L2, RAB35, RAF1,
KLF6, FHL2, PHETA2, HNF4A, GNPNAT1, FERMT1, C22orf42, SCX, ESYT2, NOVA2, HNRNPF, ITFG1, AHNAK, GHRL, VPS4B, ZMYM2, ZNF775, NUP37, TEX44, PRSS21, TTC7A, AP3D1, HIC2, MRGPRG, IQCF6,
EDC3, DRD4, ID2, CTBP2, TNFRSF6B, LAMP1, DUSP16, TOP1MT, ESRRA, TOMM5, CPNE9, CEP350, PIAS1, GIT1, TNFAIP2, NEO1, FOXN1, SH2D7, NMUR1, MGAT4B, KRTAP5-5, ZGPAT, ATMIN, OR52N2, NCOR2,
FAM20C, SEPTIN3, TP73, FAM86B2, KIDINS220, KCNU1, NMUR2, XPR1, ZNF142, SEPHS1, MUC5B, SOS1, PCNT, APCDD1L, ZNF623, ERI2, CHKB, OR2T4, DAPL1, GRIN2B, BRAF, CLEC1A, SHC1, ARHGAP32, TACR2,
ZBTB7A, ELAVL4, SPECC1L, PAOX, SLC67A1, CD151, SMYD3, KDM5C, TEKTL1, PPFIA1, EPS8L2, PAQR4, TRIP13, INO80C, MAPK1, PTP4A2, SRC, MELTF, MED23, FBXO11, SOCS2, BTBD9, PHRF1, C1QL2, KIFBP,
NRBP2, HEBP1, PCDHA9, MXRA8, ATP8B1, SPINT2, SPOP, DUSP8, SPATS2L, SHOC2, UBE2Z, OR51A4, CYB5D1, TSC2, SOX9, ELF1, CXCR2, SUCO, KCTD1, DHRS13, GOLGA6D, LAMA5, CDC42BPA, SNX19, C1orf210,
DIAPH1, CTAG2, PQBP1, ECEL1, SLC26A11, LIPG, INS, CBLL1, MPG, DCAF11, SCRIB, TENT4B, NELL1, ID1, HCN2, COL20A1, SLC2A11, GIPC3, WBP1L, CDK13, OR13C2, MED16, DGKQ, EPC2, C2orf72,
ERBB2, UGT1A1, SEC24C, G3BP1, GUCY2F, CFAP43, FRG2B, AQP12B, MOV10L1, EFHD1, SMDT1, USH1G, WDR20, RFPL3, AK1, LHCGR, CNTNAP3, ZNF236, OR9K2, GUCY2C, CSDE1, PGM3, RNF114, ACACA, TMEM178B,
CDK5R2, CADM4, GPR20, RABIF, ATAD3A, OR8G5, FASN, ZNF649, PPP1R26, ZFP42, CYP11A1, ADGRB1, FAM110C, MT1H, CEP104, CISD3, ZSCAN10, C6orf132, HOXC9, BLTP2, CCDC116, CD300E, SPATA13, TMEM222, HNF1B,
SERPINA5, MCRIP1, TFAP4, EFHD2, SEMA4B, TMEFF2, KCNN4, CYREN, GSTT2B, ZMYND8, LCN2, MPRIP, DENND4C, OR2T8, PLCD4, CDH15, CCNC, C14orf180, COPS9, RTP2, TRIR, FETUB, PPARG, ARF5, CCDC144A,
MTF1, RBPMS2, ATP13A2, MAN2B2, CDK20, TGFBI, PPP4R1, SMPD3, PTRH1, ORMDL3, CAPRIN1, PKN3, TLX3, KDM1A, FGF18, CNKSR1, GLUL, CATSPERT, GCGR, OR6B3, SH2D4A, CNTROB, MTX2, PRAMEF2, WNT1,
NSD3, NPBWR2, TRIM54, NCOR1, ISL2, NTRK2, MAF1, PER3, MEFV, SOS2, LAIR1, FES, CABIN1, LSR, WDR45B, RAD52, ANKS3, BABAM1, CX3CL1, LHX3, CERT1, LCN15, PXN, MR1, CCSER2,
ZC3H10, PRKACA, C6orf136, MMP8, GPC4, IGF2BP2, MSMO1, SDHA, CDC42BPB, PIP, FGF19, OR52B6, KLF10, KEAP1, CRYBB2, GRK2, OXCT2, GOLM1, TBL1XR1, DLEU7, ACR, FBXL3, LRRC26, LRRC3C, KRTAP10-1,
MRFAP1, CEND1, STXBP3, MPI, CNN2, EGFR, ZNF200, PCDHB12, TCEAL9, F12, B4GALT7, INSYN1, ZDHHC12, POU5F1, GPATCH8, RGS14, CTC1, KRTAP5-1, OR52E2, C11orf21
